detection of mechanical stimulus involved in sensory perception of touch (GO:0050976)
Homo sapiens, miEAA, GO Annotations indirect mature

microRNAs (1):
- hsa-miR-335-5p
